Organism: Canis lupus familiaris
Source: Gene Ontology annotations
Aspect: biological process
Evidence codes: IBA biological aspect of ancestor; IEA electronic annotation

Genes annotated directly (1):
- PTPRN (protein tyrosine phosphatase receptor type N): involved in, IBA; IEA

Genes annotated directly: involved in, IEA (4):
- RAB11FIP2 (RAB11 family interacting protein 2)
- A0A8I3NW76
- PRKACA (protein kinase cAMP-activated catalytic subunit alpha)
- A0A8I3NNM4

GO term: insulin secretion involved in cellular response to glucose stimulus
The regulated release of proinsulin from secretory granules (B granules) in the B cells of the pancreas; accompanied by cleavage of proinsulin to form mature insulin, in response to a glucose stimulus.
Identifier: GO:0035773
Synonyms: insulin secretion involved in cellular response to glucose
Parent terms: is a insulin secretion; is a establishment of localization in cell; part of cellular response to glucose stimulus
